Esr1 (estrogen receptor 1 (alpha))
Mus musculus, ChIP-Atlas target genes

Method: ChIP-seq peaks within 1 kb of the transcription start site, averaged over public experiments; at most 1,000 genes are listed

Genes ranked by mean peak score (1000):
Ccdc117, Mad2l1, Map2k7, Dus1l, Htra1, Mrpl44, Ube2r2, Hemk2, Plekhg3, Mdfic, Axdnd1, Triobp, Inip, Ldb1, Map2k1, Drg2, Ccar1, Nme1, Ebag9, Kctd5, Mrpl21, Ighmbp2, Chordc1, Ddost, Ube2j2,
Nvl, H4c11, Uspl1, Twnk, Oxa1l, Dhcr7, Nadsyn1, Ppip5k2, Gin1, Rpl15, Nkiras1, Micos10, Hsd17b11, Usp30, Bms1, Cpsf1, Cav1, Eif3d, Asmt, Med23, Trp53rkb, Slc33a1, Mrpl1, Cirbp, Rab33b,
Sf3a3, Mnt, Rpl37, Samd5, Lzts1, Ttpa, Srp19, Ddx17, Ap1g1, Txnl4b, Dhx38, Idnk, Ints12, Gstcd, Dmap1, Slc39a13, Myrip, Nup54, Trp53rka, Krr1, Nup58, Mrpl39, Tatdn3, Nsl1, Ggt5,
Aqp3, Pcbp1, Fyco1, Tsnax, Amz2, Mast2, Tiparp, Coq10b, Pex3, Adat2, Tbc1d7, Mtg1, Cstf2t, Nrip1, H2-T23, Fam149b, Ecd, Ndufs1, Eef1b2, Spink13, Fkbp4, Rhot2, Ccdc57, Zfp668, Rpl29,
Pemt, Zfp646, Fra10ac1, Stx16, Thumpd3, Klhdc4, Pgap4, Wdr36, Dcaf10, Ap3s2, Isy1, Ythdf3, Gucd1, Snrpd3, Gnai2, Got1, Hagh, Fahd1, Plscr4, Rbm34, Cluh, Uqcc3, Slc66a3, Rps6kl1, Cnot10,
Slc25a39, Fbxw8, Dynlt2a2, Dynlt2a3, Psmg3, Dhx33, Nuf2, Dcp1a, Tcte3, Pcid2, Cul4a, Tbc1d1, Hnrnpa2b1, Acp2, Mrpl30, Mitd1, Vps26c, Cbx3, Rrp15, Taco1, Tomm40l, Chchd5, Dffb, Bcl2l2, G3bp1,
Tmem101, Ssbp1, Utp3, Napa, Eif4e2, Ermardl2, Apoa2, Cltc, Etfa, Ndufa12, Entpd1, Cep104, Ermardl1, Mrpl20, Pskh1, Zbtb45, Opa1, Tmem222, Sdhaf3, Ankrd26, Gpatch8, Top3b, Phf21b, Mrps31, Nudt15,
Eif3f, Yipf2, Timm29, Ermard, Cabin1, Rexo4, Dpy19l4, Btbd8, Rps7, Brpf1, Ttc4, 9430038I01Rik, Pih1d2, Nkapd1, Tnpo3, H2-T11-ps, Ints13, Fgfr1op2, Mlec, Ndufs7, Nynrin, Abcb6, Fam227b, Dtwd1, Hjurp,
A730008H23Rik, Ngef, Chrac1, Fadd, Phf5a, Aco2, Zfp513, Neu2, Kpna3, Nsfl1c, Zfp560, Ikbkg, Naa20, Lpar1, Uqcrfs1, Klhl20, Zfat, Dctd, Kmt5b, Rsad1, Eif1ad, Banf1, Rnf185, Ndufs3, Kbtbd4,
Lsg1, Tut1, Mphosph10, Mcee, Med17, Ddx56, Supt7l, Slc4a1ap, Ecsit, Ikzf5, Acadsb, Nudcd3, Trip4, Wdr25, Wars1, Cdc16, Psen2, Psmg1, Tmem106b, Rai1, Hk1, Snrnp27, Fam8a1, Spmip5, Calml4,
Usp31, Chchd2, L2hgdh, Dmac2l, Exosc4, Fam219b, Nudt9, Wwc2, H3f3a, Pcp4l1, Atp10d, Herpud1, Crebl2, Rpl27, Irak3, 2310057M21Rik, Mrpl53, Dguok, Smg8, Pabpc1, Tmem68, Tgs1, Ece2, Vps25, Pigc,
4930558K02Rik, Ndufaf1, Sec13, Cacybp, Srebf1, Pfkm, Pld1, Dsc2, Nxnl2, Mtmr9, Tmem41b, Oasl1, Ercc6l2, Mthfd1, Tfam, Tef, Naa35, Xpot, Slc39a3, Fkbp11, Sugct, Mplkip, Rgl2, Nfkbia, Zfp408,
Kifc5b, Mettl25, Ccdc59, Rab3gap1, Mrpl3, Cdk5rap1, Nt5dc3, Rfc5, Slc25a12, Sox12, Ccar2, Gpd2, Rel, Ybey, Mcm3ap, Cdkn1a, Ptcd2, Mrps27, Galk2, Cdk17, Hemk1, Lactb2, Cops2, Eno1, Urgcp,
Psmf1, Ddx18, Trim44, Ndufaf6, Itgb3bp, Efcab7, Por, Vps52, Rps18, Slc39a10, Pus10, Rnase10, Ints14, Plcd1, Man2c1, Gpr137, Bad, Ccn5, Rb1cc1, Ccdc62, Rassf5, Septin7, Slf2, Cfap298, Rps19bp1,
Med13, Cnpy3, Nsa2, Gfm2, Sypl1, Kat6b, Megf8, Nab2, Pdk4, Gtse1, Unc45a, Banp, Map3k7cl, Gspt1, Nol8, Cenpp, Ift56, Prrg2, Nosip, Nisch, Dglucy, Slc39a7, Rxrb, Calm3, Lsmem2,
Gatad2a, Tpd52, Slc6a16, Oxnad1, Dph3, Cry2, Ncbp2, Commd2, Ncbp2as2, Gsr, Tor1aip2, Senp1, Pde4b, Sfswap, Tor1aip1, Timm22, Ppp1r11, Trim65, 5730455P16Rik, Ndufb3, Hycc2, Agk, Ublcp1, Galnt11, Ube3b,
Kctd10, Aurkaip1, Ccdc91, Dnajc24, Ankrd40, Coro7, Rbm4b, Abhd4, Vps51, Amotl2, Hectd2, Gmfb, Isca1, Pitpnm3, Plod1, Tpp2, Slc25a36, Sec24b, Cyth1, Hacl2, Trub2, Snrnp200, 1810024B03Rik, Mbd6, Mtbp,
Mrpl13, Setd2, Wdr31, Timm9, 2700049A03Rik, Fbxo33, Acsf3, Mrps18c, Helq, Slc12a4, Setd1a, Map1a, Wdr77, Atp5pb, Tpr, Odr4, Palld, Rad54l2, Mtf2, Gria1, Dnajc15, Sqstm1, Rad51ap1, Ferry3, Dlc1,
Ndufb7, Cenatac, Bpifc, Tmem200a, Polr3b, Pdss1, Nmnat1, Lzic, Ano5, Trabd, Fam117b, Dhodh, Mrpl58, Alkbh3, Zbed4, Cks2, Tnnc1, Stoml2, Dnttip2, Smg7, Slc35a4, Apbb3, Tbc1d22a, Edc4, Timm13,
Ppil3, Nif3l1, Eif2s3x, Mapk6, Metrnl, Mcc, Nedd4l, Tma16, Anapc5, Appl2, Tnfaip2, Mrpl16, Mettl9, Vamp8, Kifc1, Fdx1, Lars2, Cmc1, Antkmt, Loxl4, Zfp143, Eapp, Dad1, Ccz1, Ttc32,
Pxmp2, Pole, Sertad2, Tefm, Sec22b, Hras, Rai14, Psph, Cct6a, Hey2, Usp24, Entpd4b, Entpd4, Rhbdl2, Fibp, Vinac1, Ttl, Surf6, Klf3, Lims1, Cdc50a, Aqp5, Mtif2, Tada2a, Cc2d1a,
Brme1, Umps, Sppl2a, Usp2, Prkag2, Ap5s1, Htra2, Npr2, Sphk1, Golga3, Acadm, Lonp2, Actl6a, Cyb5r1, Ado, Rps29, Drc8, Trim41, Adcy7, Mapk9, Tdp2, Acot13, Pimreg, Atp1b3, Slc68a2,
Cdr2, Gm4925, Arl1, Lrrc56, Ruvbl1, Ankrd13c, Mitf, Spout1, Extl3, Kmt5a, Ppp1r12a, Skil, Zc3h6, Kdm2a, Katnal1, Cd47, Art3, Bcl2l13, Aaas, Rbm15, Perp, 4930453N24Rik, Prkcsh, Odad3, Tmem25,
Ndufc2, Ext1, Gpsm1, Capn5, Ccng2, Idh3b, Zfp469, Smim7, Siral2, Yju2, Rtn2, Rps24, Ahcyl1, Capn8, Rbm25, Zfp119a, Tbp, Nlrp3, Klhdc2, Lrriq3, Fpgt, Zfp672, Trim16, Eprs1, Echdc3,
Snx13, Psmd3, B4galt7, Ift38, 1700037C18Rik, Ppp1ca, Tmed2, Zfp655, Adam19, Psmc2, Mettl23, Arhgef17, Tmem242, Mrln, Eif2s2, Dedd, Smyd4, Rpa1, Esyt2, 1110038F14Rik, Rbm28, Fhl2, Them4, Sod2, Tango2,
Bicc1, Klhl38, Uba5, Acad11, Serbp1, Ror1, Wdr24, AW549877, Zdhhc6, Vti1a, Gtf2h2, D430019H16Rik, Cdkn2aip, Fem1b, Nup62, Il4i1b, Pafah2, Tbc1d10c, Trmt112, Prdx5, Zfp276, Vps9d1, Pold4, Gorasp2, Cenpu,
Champ1, Telo2, Tmem98, Mterf4, C2cd5, Zfp433, Gm32687, Arhgef19, Zfp959, Tmem65, Mcrip2, Gtf3c5, Wbp4, Elf1, Calcoco1, Vmp1, Crip2, Omd, Haus6, Gad2, Dpp9, Atf5, Bag6, Ccdc88a, Pgm1,
Dohh, B3gat3, Dpyd, Armc8, Tsen15, Pex5, Csnk1g2, Trpm3, Zfp939, Sbf2, Pstk, D5Ertd579e, Ube2g2, Rnf7, Efnb2, Lrp5, E2f6, Oga, Ctsb, Cflar, Usp53, Atxn7l1, Mgat5, Prickle4, Frs3,
Tpst2, Rps3a1, Nbn, Coq2, Nol12, Calu, Fosl2, Tbc1d9b, Cdc42ep1, Ptrh2, Aldoa, Gse1, Qprt, Trpm7, Ppp1r3c, Ets2, Ltbr, Ankrd12, Lmbr1l, Cmss1, Tbc1d13, Foxj3, Susd6, Zfp963, Ist1,
Aph1a, Stx18, Dnajc16, Wdr11, Nudt5, Cdc123, Pcca, Lrrc9, Snrnp35, Otud7b, Rbbp5, Aar2, Ppp2r2d, Mapk1ip1, C1qbp, Zer1, Ube2f, Myzap, Agfg1, Elmod2, Ntmt1, Ralgapa1, Acyp2, Ugp2, Cox5a,
Exd2, Ddx55, Mideas, Get1, Trap1, Ccdc107, Zfand2a, Nelfb, Pacc1, Usp8, Mmadhc, Usp45, Rara, B4galt1, Lsm4, Jmjd1c, Cox7a2l, Radil, Higd1a, Ino80b, Pla2g6, Tlcd1, Slc43a2, Eefsec, Kmt2a,
Cops4, Mtres1, Ptma, Dusp5, Vps13b, Calm1, Gemin7, Tacc1, Sspn, Npc1, Scaf11, Ncoa1, Camk2a, Ctnnb1, Ranbp2, Atf3, Htatsf1, Sde2, Nid1, Ddx42, Ccdc47, Ppp3r1, Sar1b, Dph5, Pik3cd,
N4bp2, Rbm19, Spata33, Chmp1a, Trmu, Arsg, Hacd2, Slc41a1, 6820408C15Rik, Tlr2, Mef2a, Gpn3, Fam216a, Zbtb49, Lyar, Polr1b, Zfp11, Pctp, Pgpep1, Zcchc3, Rpl5, St3gal3, Tent2, Tecpr2, Cinp,
Gatd1, Lin7b, Calm2, Rnaseh2b, Clic4, Atp5mg, Snn, Mtmr10, Camk2d, Srek1ip1, Cwc27, Mif, Cipc, Zfp629, Sulf1, Slc19a2, Cstb, Srsf7, Spink4, Rpf1, Ndc80, Pyurf, A4galt, Pcyt1a, Spa17,
Siae, Gm13285, Slc35a1, Galc, Sptan1, Btbd9, Exoc6, Klf10, Ube2g1, Agl, Mrpl40, Hira, Sfrp4, Ptk7, Ier2, Fmo1, Slc39a6, Elp2, Sec61a2, Cyp24a1, Tufm, Ndufaf7, Cebpz, Fbxo30, Frmd4b,
Cops8, Spty2d1, Zfp28, Pde8a, Zmpste24, Klf15, Ctsd, Usp28, Ptdss2, Setx, Micall1, Ston2, Trio, Ftl1, Gnb2, Nectin1, Golga5, Homez, Dleu7, Ep400, Sanbr, Zfp219, Bloc1s6, Rer1, Morn1,
Klk1b21, Trmt2a, Ranbp1, Atp5mc3, Gm13290, Gm13289, Eloa, P2ry2, Akap7, Hbp1, Frg2f1, Phf24, Il6st, Asah1, Lama2, Mmachc, Ccdc163, Pde12, Gpr146, Ddit4, Nolc1, Gpx4, Kxd1, Cdk5rap2, Qtrt2,
Ccdc191, Col6a5, Cblb, Usp36, Nktr, Nup153, Hif1an, Tcf23, Timcc, Khk, Gng8, Agpat2, Cdiptos, Cdipt, Sox7, Fuca2, Pgap3, Zfp623, Cldn15, Sap18b, Sap18, Stra6l, Colgalt1, Ncbp3, Rbck1,
C1qtnf6, Spred2, Fbxo8, Cep44, Smarcd3, Fam3c, Kdm5a, Zfpm1, Ssh1, Stox2, Adck5, Mettl4, Iqgap1, Cfh, Ppp1r37, Gdf1, Cers1, H2-Q4, Pigq, Tbx3, Pprc1, Mettl6, Eaf1, Heatr6, Rpl9,
Lias, Zfp768, Harbi1, Atg13, Eif4g2, Dagla, Aebp1, Nhlrc2, Dclre1a, Dhx8, Styx, Tex26, Rab23, Tyw5, Maip1, Mpp7, Nars1, Birc6, H4f16, Ifrd1, Hif1a, Cox18, Ubc, Cpped1, Slc25a25
